Organism: Homo sapiens
Source: Harmonizome dataset NURSA Protein Complexes
Set type: protein complex
Association: protein-protein complex associations by identification of protein in complex recovered using IP-MS
Measurement: protein complex by immuno-precipitation followed by mass spectrometry

Genes (116):
ABCF2, ACTB, ACTC1, ACTG1, ACTG2, ACTN4, ARHGEF6, ARHGEF7, BCL9, BCL9L, C4B, CALML3, CCDC85C, CIAPIN1, CSTA, DCD, DDB1, DLST, DSG1, DSP, EDC4, EEF1A1, EEF1A2, EEF1D, EEF1G,
EXOSC6, FHL2, FHL3, GAPDH, GIT1, GIT2, HFE, HNRNPC, HNRNPU, HNRNPUL1, HSP90AA1, HSPA1B, HSPA2, HSPA5, HSPA6, HSPA8, HSPA9, HSPB1, INPP5D, INPPL1, KCNRG, KCTD20, KDM3A, KDM3B, LGALS7,
LPIN3, MARS1, MTCL1, MTCL2, NAB1, NDEL1, NMNAT1, NPM1, OPTN, PABPC1, PAFAH1B1, PAK1, PAK2, PAK3, PIH1D1, PKM, POLR1E, POLR1G, PPFIA3, PPP1CC, PRDX2, PRDX4, PUF60, PYGO2, RCN1,
RIPK1, RPL15, RPL18, RPL19, RPL3, RPL6, RPL7, RPL7A, RPL8, RPLP0, RPS27A, RPS3, RPS8, RUVBL1, RUVBL2, SCAF4, SCRIB, SEC16A, SERAC1, SF3B3, SFN, SNX9, SQSTM1, STRN3, SYP,
TFG, TP53BP2, TRIM21, TUBA1B, TUBA1C, TUBA3E, TUBB, TUBB2A, TUBB4B, TUBB6, TUBG2, URI1, USP28, VIM, YBX1, ZNF592

Gene list: BL810 (PRKAA2)
